MP:0001870 salivary gland inflammation
Mus musculus, Enrichr library MGI Mammalian Phenotype 2017

Set type: genes associated with a phenotype

Genes (26):
- Aire (autoimmune regulator)
- Ccr7 (C-C motif chemokine receptor 7)
- Ctsb (cathepsin B)
- Ctss (cathepsin S)
- CTSV
- Cyp19a1 (cytochrome P450, family 19, subfamily a, polypeptide 1)
- E2f1 (E2F transcription factor 1)
- Fas (Fas cell surface death receptor)
- Fcgr2b (Fc receptor, IgG, low affinity IIb)
- Foxo3 (forkhead box O3)
- Foxp3 (forkhead box P3)
- Il12rb2 (interleukin 12 receptor, beta 2)
- Il2 (interleukin 2)
- Il2ra (interleukin 2 receptor, alpha chain)
- Il4 (interleukin 4)
- Mark2 (MAP/microtubule affinity regulating kinase 2)
- Mtus1 (mitochondrial tumor suppressor 1)
- Id3 (inhibitor of DNA binding 3)
- Pip4k2c (phosphatidylinositol-5-phosphate 4-kinase, type II, gamma)
- Polb (polymerase (DNA directed), beta)
- Prkdc (protein kinase, DNA activated, catalytic polypeptide)
- Ptpn6 (protein tyrosine phosphatase, non-receptor type 6)
- Relb (Relb proto-oncogene, NFKB subunit)
- Slc33a1 (solute carrier family 33 (acetyl-CoA transporter), member 1)
- Socs1 (suppressor of cytokine signaling 1)
- Xcl1 (chemokine (C motif) ligand 1)
